# Epispadias

Organism: Homo sapiens
Source: DisGeNET, all sources
Class: Congenital Abnormality

Score 0.1 to 0.3 (26):
CDC6 COX7B DVL1 DVL3 EVC FZD2 GLI1 HCCS ISL1 KRAS SMAD4 ORC1 ORC4 SRY WNT5A CDC45 TP63 PTDSS1 ORC6 C2CD3 GMNN DYNC2LI1 NDUFB11 PIEZO2 CDT1
EVC2

Score below 0.1, mostly text-mined (4):
- AR (androgen receptor)
- CCN1 (cellular communication network factor 1)
- TGFB1 (transforming growth factor beta 1)
- PARM1 (prostate androgen-regulated mucin-like protein 1)

UMLS: C0014588
